GO term: axo-dendritic protein transport
Species: Sus scrofa
Database: Gene Ontology annotations
Description: The directed movement of proteins along microtubules in neuron projections.
Identifier: GO:0099640
Parent terms: is a axo-dendritic transport; is a protein transport along microtubule
Child terms with annotated genes: anterograde axonal protein transport (4); retrograde axonal protein transport (2)
Aspect: biological process
Evidence codes: IEA electronic annotation

Genes annotated directly (1):
- MECP2 (methyl-CpG binding protein 2): involved in, IEA

Further genes annotated to more specific terms (4):
- DLG2 (discs large MAGUK scaffold protein 2)
- HSPB1 (heat shock protein family B (small) member 1)
- MAP1A (microtubule associated protein 1A)
- NETO1 (neuropilin and tolloid like 1)
